Regulator: SUPT3H (SPT3 homolog, SAGA and STAGA complex component)
Species: Homo sapiens
Database: RegNetwork

Targets (2):
MYC, NEDD4L
